Disease: Malignant tumor of colon
Species: Homo sapiens
Database: DisGeNET, all sources
UMLS: C0007102
Class: Neoplastic Process

Score 0.3 or more (161):
CCND2, BCL2, PPARG, VEGFA, TNFRSF10A, PTPN12, APC, KRAS, MLH1, MUTYH, TGFBR2, TP53, TCF7L2, AXIN2, CHEK2, BAX, CCND1, BRAF, CDKN1A, CDX2, CTNNB1, DNMT1, EGFR, ERBB2, GAST,
IFNG, IGF2, IL1B, LEP, MMP7, MMP9, MTHFR, MYC, PTGS2, SRC, STAT3, TNF, TYMS, LGR5, TNFSF10, PROM1, SH3KBP1, LEF1, CCAT1, ODC1, IL32, NOX1, S100A4, SLC2A1, BECN1,
PTP4A3, SLC5A8, ALOX5, HSPB1, NOTCH1, ASCL2, CBR1, MTOR, HES1, ICAM1, JUN, PCNA, PTPRJ, XAF1, TYMP, NOS2, RELA, S100A9, SPARC, BRD4, DPYD, MECOM, NFKB1, YBX1, POLB,
TP63, NOX4, NDRG2, MIR223, GCG, IL1RN, MAP2K6, SOD2, WT1, RCOR1, RAD54B, A2M, ALDH1B1, ATP7A, CCNH, CP, DMBT1, FBP1, FOLR1, HMGCS2, TNFRSF9, KCNH2, LTF, MCM2, PRKN,
SERPINB5, SLC22A1, SULT1A1, TAGLN, TPM3, BAP1, EOMES, RECK, KDM1A, SLCO1B3, SERTAD1, LRG1, MIR98, ACTA2, ACTG2, PARP4, ALOX12B, BIRC5, BAK1, CACNA2D1, CKM, CRYAB, CYP26A1, DEFA5, ESR2,
F5, FZD2, GAP43, GRIK2, GSTM5, GUCY1A1, HSPA2, ID3, IGFBP1, CXCL10, ITGA7, ITIH4, LPL, MAOB, MEP1A, MKI67, MMP12, MUC2, OXT, PCP4, MAP2K3, RFC1, CCL20, SLC16A1, SLC19A1,
TCF19, TP53BP1, UMPS, EIF3I, KDM5B, PLCB1, RHOJ, TRMT11, RNF34, MACIR, PRR5-ARHGAP8

Score 0.1 to 0.3 (301):
GSK3B, CRP, NANOG, NQO1, CCL2, TFF3, BAD, CYP2E1, LCN2, APOBEC1, CA4, CHKA, IKBKB, MMP3, PTGER3, REG1A, APAF1, BRCA1, CDKN2A, MSH6, EPCAM, SMAD4, MMP2, MSH2, MSH3,
PIK3CA, PMS2, PTEN, CCL3, CDH1, SMAD3, SMAD7, BMP4, EDN1, DRG1, BRCA2, POLD3, KLF5, MTX1, GREM1, WWOX, CCAT2, BMPR1A, FGFR2, SLC22A3, HOXB13, TET2, HHIP, BRIP1, POU2AF3,
BUB1, FEN1, GNAS, KRT8, LRP1, SMAD9, NOS1, PRKAR1A, RAD51B, SLCO2A1, TFEB, SYMPK, PALLD, LRIG1, RTEL1, L1TD1, TTC22, ZMIZ1, VTI1A, COLCA1, CDKN2B-AS1, NAT2, PARP1, AKT1, ALB,
SHROOM2, ATF1, BMP5, BUB1B, MYRF, TMEM258, CASP3, CASR, CAV1, CD44, CDH3, CEACAM5, CEACAM3, CEACAM7, CHD1, COL4A2, CLDN7, CRK, MAPK14, CYP17A1, DLD, DNMT3B, DOCK3, E2F1, LPAR1,
EGF, EPHA5, EPHB2, ERBB3, ETV6, EZH2, FKBP5, FOXE1, GABPA, GATA3, GBA1LP, GSTM1, HABP2, HGF, HIF1A, HLA-B, HLA-F, HMGB1, HNF4A, HPGD, HSPA5, HSP90AA1, IGF1, IGF1R, IL6,
CXCL8, IL10, IL17A, KCNH1, LAMA5, LAMC1, LGALS3, LSAMP, SMAD6, MCL1, MDM2, MET, MRC1, MT-CO2, MUC1, NFE2L2, NOTCH4, NTHL1, GPR143, ABCB1, PIK3CB, PIK3CD, PIK3CG, PLAU, PMS1,
POU5F1B, PPARD, MAPK1, MAPK3, MAPK8, MAP2K7, PSG2, RNF4, RPS19, ATXN2, CXCL12, SNAI1, SPP1, TCF4, TBX3, HNF1B, ZEB1, TGFB1, TLR4, TRPC6, COL14A1, VDR, MZF1, CXCR4, AIMP2,
CUBN, FAM193A, RNGTT, HERC2, CLDN1, BUB3, KLF4, TRIP13, ADIPOQ, GRAP2, FADS2, ABCG2, MINPP1, CEP57, GARRE1, SH2B3, ACTR1B, FRY, CLEC3A, YAP1, AHSA1, SCAF8, FAN1, RALY, PCNX1,
PLCH1, MYO16, TBC1D9, SIRT1, MACF1, CHRDL2, RNF19A, PNKD, POLDIP2, ZBTB20, OR1J2, MLH3, BABAM1, CD274, IL22, LIMA1, TDP2, ERAP1, GPATCH1, PLEKHG6, ACOXL, CFAP44, MYNN, GNG12, EIF4ENIF1,
CHPT1, SLC12A9, PREX1, DIP2B, ELOVL5, TMBIM1, NXN, TNS3, CRTC3, AAGAB, PALB2, BAALC, DHDDS, BICC1, FBXO11, KCNIP4, SBF2, CABLES2, TMTC1, USHBP1, DRC8, UTP23, ACTRT3, SPSB2, TUBA1C,
TOX2, SLC22A16, RHPN2, TANC1, TENM3-AS1, BOC, BTBD9, SLC25A26, PIGU, PPP1R21, RIPOR3, CBLN2, NEK10, ZNF827, DENND5B, RETREG3, DDX53, HSPA12A, ZMIZ1-AS1, MAMSTR, FAM182A, DCBLD1, POU2AF2, FMN1, ECT2L,
MACC1, SLC6A18, LINC00511, LINC01121, MIR143, MIR145, MIR155, MIR21, MIR34A, CASC8, MZF1-AS1, TMEM238L, BAALC-AS1, RTEL1-TNFRSF6B, PCAT1, LINC00446, OBI1-AS1, PITX1-AS1, TMEM220-AS1, CRTC3-AS1, LINC01475, LINC01500, CCND2-AS1, LRP1-AS, LINC01173,
MTCO2P12

Score below 0.1, mostly text-mined (2507):
AKR1B1, BMI1, CDK8, DCC, ESR1, FN1, HRAS, NME1, PRKCA, RAC1, RAF1, STK11, VIM, NR1I2, NDRG1, BBC3, FOXP3, KRT20, HOTAIR, ACTB, AHR, XIAP, CDK2, CLU, F3,
FOXO3, OGG1, ROS1, STAT1, TGFA, THBS1, TWIST1, TNFRSF10B, SPHK1, HPGDS, LINC01194, MIR215, MIR31, ATOH1, RUNX2, CCK, COL2A1, COL11A2, NR5A2, GSTT1, GUCY2C, IGFBP3, IGFBP7, CXCR2, CD82,
ABCC1, MT-CO1, PRKAA2, KLK6, PTHLH, SST, TIMP1, WNT5A, SPRY2, KHDRBS1, SETD2, PPP1R2C, SLCO6A1, GSTK1, MIR22, ACVR2A, NR0B1, CASP8, RUNX3, CDK4, CDX1, CHEK1, EPAS1, F2RL1, FOXM1,
GRP, HDAC2, HMGA1, NR4A1, HSPB2, IL2, IL4, KDR, SMAD2, MDM4, MPZ, NRAS, NTS, SERPINE1, PLG, PMP22, PRKCB, PTGS1, SCD, SOX9, STAT6, ADAM17, TERT, HSPB3, DCLK1,
HDAC9, GPA33, HPSE, ZHX2, DKK1, PRDX5, SIRT6, RETREG1, CIP2A, TET1, LIAT1, MIR125A, MIR126, MIR17, MIR27A, COMMD3-BMI1, AKT2, ANGPT1, ANXA5, FAS, ARSA, BMP2, CALR, CAMP, CAT,
CBS, CDK6, CHRM3, COX8A, CTLA4, DCN, ATN1, DUSP2, EGR1, ERCC1, FOXO1, GLI1, CXCL1, TNC, IFI27, JAK2, KIT, LDLR, LPA, MUC3A, PAWR, PDCD1, PKM, PLK1, PRKAA1,
PRKAB1, MAP2K1, PSMD9, PVT1, SDC2, SLC5A5, TLR2, TXN, UGT1A, VEGFC, LPAR2, ZEB2, DLC1, ZNRD2, DCTN6, TMED7, TMEM8B, CYP2W1, ACKR3, IL21, FSD1, FSD1L, HCA1, TICAM2, LIN28B,
MIR137, MIR139, MIR195, MIR200C, MIR203A, MIR214, MIR17HG, TMED7-TICAM2, H3P23, NAT1, ANXA6, APRT, AR, AREG, ATF3, ATM, BAAT, CCKBR, CD40, CD40LG, CDKN1B, COMP, CRYZ, CYP24A1, DDIT3,
DDX5, EIF4E, CTTN, FGF2, FGFR4, FLT1, XRCC6, GJA1, GLB1, GCLC, CXCR3, GPX2, NR3C1, IFNA1, IFNA13, IGFBP2, IL6ST, IDO1, LOX, MAT2A, MFAP1, MGMT, MMP1, MSI1, MYD88,
GNE, NTSR1, PAEP, PAK1, PPP2R1B, PTPA, MAPK7, PROX1, PTGER4, PTK2, PTK6, PTPN11, RAD21, RXRA, CCL5, ST6GAL1, SNAI2, HLTF, TRIM21, SYT1, MAP3K7, PRDX2, TMSB4X, TOP1, TPT1,
TXNRD1, XRCC1, YY1, USP7, FOSL1, MIA, IRS2, ABCC3, NRP1, KAT2B, EIF2AK3, DLEC1, SCO2, LRPPRC, RACK1, POSTN, CYSLTR1, SMR3B, RASSF1, MMRN1, SASH1, DICER1, SIRT3, SMUG1, CACYBP,
UHRF1, VTA1, UGT1A1, CHFR, PBK, GATAD2B, GORASP1, WNK1, CD276, COL18A1, WNT3A, IL33, MTDH, PRRT2, MUC17, HCAR2, MALAT1, MIR146A, MIR150, MIR18A, MIR182, MIR19A, MIR20A, MIR204, MIR29A,
MIR30A, MIR93, MIR375, H3P10, ADM, JAG1, ALDH1A1, ALOX15, ALPP, APEX1, APOA1, FASLG, AQP1, B2M, BAG1, BGN, CEACAM1, BTK, CD9, CDK1, CCR7, CNR1, CPOX, CREBBP, CSF2,
CSF3, CSK, CYP27B1, DDB2, DECR1, DHFR, DPP4, E2F4, ERN1, ESRRA, F2R, FASN, FOS, FUT4, GATA6, GCLM, GLI2, GUCA2A, GUCA2B, HCRTR1, HK2, HLA-G, HMOX1, HOXB9, PRMT1,
HSF1, IFNB1, IGFBP4, IL1A, IL15, IL18, IRS1, ITGB6, JUND, KIF22, LEPR, FADS1, MAP6, MCC, MAP3K5, MIF, MTRR, MUC4, CEACAM6, NTRK1, NUCB2, P2RX5, PF4, PIK3R1, PLA2G4A,
PLAUR, PLD2, POLD1, POU5F1, PRKCZ, KLK7, PTBP1, PLAAT4, RET, RPS6KA1, RPS6KA2, RPS6KA3, RTKN, SELE, SFRP1, SOX2, SPINK1, STAT5A, AURKA, TAFAZZIN, HNF1A, CRIPTO, CRIPTO3, TGFB2, TGFBR1,
TM7SF2, TP73, NR2C2, TTK, UCP2, UVRAG, EZR, WNT1, XRCC5, ZYX, HMGA2, FZD7, DYNLL1, TNFRSF6B, FGF18, CFLAR, SQSTM1, MBD4, MBD2, SOCS3, CLDN2, MTA1, DYRK1B, XPR1, COX5A,
GDF15, PTGES, FGF19, MYL9, CPQ, RBM14, PDLIM5, IL24, RIPK3, KLRK1, JMJD6, PHLPP1, SATB2, PLA2G15, WWTR1, KANK2, ACAD8, SND1, PDCD4, KLK14, ADIPOR1, INSIG2, ZBTB7A, DCDC2, IL23A,
RNF43, FERMT1, ACSS2, CEMIP, MUC3B, CARD9, BIRC7, LIN28A, ASRGL1, MUS81, TRAPPC9, MINDY4, ACCS, CABLES1, TP53INP1, IL17F, BATF2, TSACC, ENPP7, MIR106A, MIR141, MIR142, MIR19B1, MIR26B, MIR32,
MIR34B, MIR34C, MIR135B, MIR196B, MIR429, MIR506, POU5F1P3, POU5F1P4, UCA1, MIR663A, CD24, RBM14-RBM4, KLRC4-KLRK1, SERPINA3, ADRA1A, ADRA2B, AGER, APP, AQP5, ARG1, ASL, ATHS, ATP2A3, ATP2B4, ATR,
BARD1, PRDM1, BMP1, BMP7, DST, BRS3, BSG, CACNB1, CALB2, CALM1, CALM2, CALM3, RUNX1, KRIT1, CCNA2, CCNB1, CD28, CD80, CD63, CDC42, CDH13, CDH17, CDK5, CDK9, CDKN2B,
CETN1, CHI3L1, CHRNA4, CLIC1, CCR5, COL1A1, COL1A2, COMT, MAP3K8, CLDN3, CRKL, CRMP1, CRYGC, CSE1L, CSNK2A1, VCAN, CST5, CTH, CTNND1, CXADR, CYP1A1, CYP2A6, CYP2D6, CYP3A4, CYP7A1,
DAG1, BRINP1, GADD45A, DEFB4A, DES, DIAPH1, DNASE1, DPEP1, DPYS, ARID3A, DVL1, EDNRA, EEF1A1, EPHA2, EIF4EBP1, ELAVL1, EPHA1, EPHA7, EPHB4, EPHB6, EPO, ERBB4, ERCC2, ETS1, ETV4,
PTK2B, FAP, FCGR3A, FECH, FGF9, FHIT, FHL2, FLT3LG, FOSB, FPR2, FTH1, GAPDH, GC, GH1, GLI3, GLO1, GMDS, GPR42, FFAR2, GPX3, GSN, GSTP1, GTF2H1, GUSB, GZMB,
H2AX, HAS3, HIC1, HLA-A, FOXA2, HNRNPC, HOXA3, HOXA5, HOXD10, HPRT1, HSD11B2, HSPA4, HSPA8, IDH1, IDUA, IHH, IMPA1, ING2, ITGA3, ITGB1, JAG2, JAK1, JARID2, JUNB, LGALS1,
LGALS3BP, LGALS9, LIF, LIG4, LMNA, TACSTD2, TM4SF1, MC4R, MAP3K10, MAP3K11, MMP13, MMP14, MPST, MSN, MST1, MST1R, NUDT1, MTHFD1, MTR, MUC5AC, MYB, MYBPC3, GADD45B, MYLK, NEUROD1,
NME2, NOTCH2, REG3A, PCYT1A, PECAM1, PGK1, PLA2G2A, PLCG1, PML, POLE, POMC, PPARA, PPIB, PRKCI, PRKD1, PRKDC, PRKG2, MAP2K5, PSMD10, PTPN1, PXN, RAD51, RAN, RAP1A, RARB,
RASA1, RBBP6, RBM3, OPN1LW, REG1B, TRIM27, RNU1-4, RPE65, RPL29, RPL37, RPS6KB1, RPS27, SAA1, SCN5A, CCL17, SDC1, SELENOP, SFPQ, SRSF1, SRSF3, SLC1A2, SLC2A3, SLC10A2, SLPI, SMARCA1,
SMARCA4, SOX4, SP1, SSTR4, STAT2, SULT1E1, SYK, TCF7, PPP1R11, TDG, TERF2, TFAM, TFAP2A, TFPI, THAS, TIAM1, TIMP3, TLR3, TSPAN8, TNFRSF1A, TNFRSF1B, TOP2A, CRISP2, HSP90B1, TRPC1,
TYK2, TYRO3, SLC35A2, UNG, USP4, UTRN, VIP, VIPR1, WNT2, WRN, YES1, YWHAZ, ZIC1, ZNF143, TFPI2, SLC7A5, NRIP1, ARID1A, NR0B2, CUL4A, PPM1D, DENR, SOCS1, PDE5A, EIF3D,
EIF3G, GALNT4, RIPK1, TNFSF9, ADAM9, TNFRSF10D, INPP4B, NRP2, CCN4, HDAC3, ARHGEF7, TM4SF5, GPRC5A, USP10, OSMR, ARHGEF2, MSC, GCNT3, KL, SELENOF, NTN1, AIM2, TBPL1, BAG3, RIN1,
KLK4, SCRN1, KEAP1, MVP, HNRNPDL, HDAC6, CHAF1A, DNM1L, USH1C, TSPAN1, PSME3, PAK4, CLEC4M, KLF2, TUBA1B, TUBB4B, IFITM3, SEMA4D, KAT5, GLRX3, SIVA1, CCT4, NPRL2, IGF2BP2, CXCR6,
PLK4, HSPH1, NEU3, CCL27, LILRB1, RALBP1, CKAP4, RAB32, COPS5, DSTN, FSTL1, WIF1, ANXA10, FZD10, GALNT6, PUF60, CILK1, NLRP1, SIRT2, TPX2, MYCBP2, ARC, ICOSLG, USP22, TMED3,
PES1, SEC14L2, CASP14, RIGI, AMACR, DAPK2, NUP62, TMEFF2, KRT23, ATRNL1, DNM3, GNL3, SIGLEC7, DKK4, AGO2, SRPX2, PDLIM3, RABGEF1, SGSM3, RGCC, HIPK2, ICOS, OBP2A, PLA2G3, APIP,
SDF4, DCTN4, NUSAP1, ISYNA1, HSD17B7, MAP3K20, TLR9, TERF2IP, EGLN1, SAMD9, MS4A12, TUG1, SLC52A1, NAT10, FBXW7, LAPTM4B, TENM3, PAG1, DEFB103B, TMPRSS4, MUC13, RETN, PMEPA1, PCBP4, RAB25,
SMURF1, CBX8, RAB22A, SUGP1, CCAR2, LGR6, GOLPH3, ROBO3, CDCP1, MARCKSL1, CUEDC2, NLRX1, CAMKMT, NAA40, KDM8, WLS, FER1L4, ULBP2, NECTIN4, VANGL1, ARHGAP24, BCL2L12, REG4, PCBD2, SPZ1,
HAVCR2, ORAI1, PHLDB2, TTYH2, EGLN3, CYTOR, CTHRC1, MSI2, LINC00261, IL23R, ASPRV1, SGO1, NLRP6, CRYGEP, PRSS55, MPEG1, TCERG1L, IL4I1, CXCL17, SNHG15, ACF, BCAR4, MIR106B, MIR107, MIR122,
MIR136, MIR147A, MIR15A, MIR183, MIR185, MIR192, MIR193A, MIR200B, MIR205, MIR206, MIR210, MIR221, MIR25, MIR27B, MIR28, MIR29B1, MIR29B2, MIR30D, DEFB103A, MIR338, MIR373, MIR374A, MIR383, MIR424, MIR4435-2HG,
MIR451A, MIR492, MIR493, MIR193B, MIR483, MIR455, NME1-NME2, MIR542, MIR590, MIR613, DNLZ, HPP1, MIR675, MIR543, GAEC1, TSTD1, DACOR1, DEFB4B, MIR1307, ZEB2-AS1, MIR4262, LINC01234, LOC102724560, LINC01410, CERNA3,
AADAC, ABCA1, ACACA, ACAT1, ACLY, ACR, ACTG1, ACTL6A, ADA, ADAM10, ADCY9, ADCYAP1, ADCYAP1R1, ADH1B, ADH1C, ADORA2B, GRK3, TLE5, AFP, ACAN, AGL, AGT, AHCY, AHSG, ALCAM,
ALDH2, ALDH3A1, ALDH1A3, ALK, ALPG, ALX3, AMPD3, BIN1, ANG, ANPEP, BIRC3, APOE, TRIM23, RHOA, RHOC, ARNT, ASAH1, ASPH, ATP2A2, ALDH7A1, ATP5F1E, AVP, AXL, AZGP1, BACH1,
BCL2A1, BCL2L1, BCL2L2, BCL9, TNFRSF17, OPN1SW, BCYRN1, BDNF, BGLAP, BLM, CXCR5, BMP3, BMPR2, BNIP3, BTF3, BTG1, TSPO, C1QBP, C5AR1, CA2, CA8, CA9, DDR1, SLC25A20, CAD,
CALD1, CALML3, CALU, CASP6, CASP7, CASP10, RUNX1T1, CCKAR, CCNC, MS4A1, TNFRSF8, CD36, ENTPD5, CD68, CD81, CD151, CDC25A, CDH11, CDKN1C, CDKN3, CDO1, CEBPA, CFL1, CFTR, CEACAM8,
CEACAM4, CHAT, FOXN3, CHGA, CHM, CKB, CIRBP, CISH, CKS1B, CLCA1, CLCN4, CLN3, CCR1, CCR4, CCR6, CCR8, LTB4R, ABCC2, CNN3, COL4A6, COL11A1, COL12A1, KLF6, CRABP1, CRAT,
CREB1, CREM, CRH, CRIP1, HAPLN1, CRY2, CSF1, CSF1R, CSN2, CSNK1A1, CSRP1, CST1, CSTB, CTBS, CCN2, CTNNA1, CTSB, CTSD, CTSE, CUX1, CYB5A, CYP1A2, DGKB, DAPK1, DBN1,
ACE, DDB1, AKR1C1, DDX3X, DEFB1, GSDME, DGUOK, DHCR7, DHCR24, CYB5R3, DLX4, DOK1, DRD2, DSC3, DSG2, SLC26A2, DTYMK, DUSP1, DVL2, ECM1, EDN2, EDN3, EEF1B2P2, EFNB2, EGR3,
EIF4B, EIF5A, ELANE, ELAVL2, ELK1, MARK2, ENO1, SLC29A1, EPHA3, EPHA8, EPHB1, EPHX1, EPS8, NR2F6, EYA4, ERCC6, ETS2, F7, FABP1, FABP7, FANCC, ACSL1, ACSL4, FANCB, FBLN1,
FBN1, FBN2, FCGRT, FDXR, FGF1, FGF4, FGF7, FGFR3, FH, FHL1, FOXJ1, FLI1, FLT4, FMO5, FOSL2, FPGS, FPR3, FXN, CENPI, FSHR, FUS, FUT1, FUT6, FUT7, G6PD,
GABRA1, LRRC32, GATA4, GCGR, GCNT2, GDNF, GFER, GHR, GHSR, GJB1, GLP1R, GLS, GNAI2, GNAO1, GNRHR, GOT2, SFN, GPC1, GPI, GPLD1, XCR1, UTS2R, GPR35, FFAR1, GPX1,
RAPGEF1, GRM3, CXCL2, CXCL3, GRPR, GSS, GSTM2, GSTT2, HCFC1, HCK, HCRT, HDAC1, HDC, HDGF, HEXB, CFH, HFE, CFHR1, HIP1, HLA-C, HLA-E, HMGCR, HMGCS1, HMMR, SLC29A2,
HNRNPA1, HNRNPF, HNRNPL, HNRNPU, HOXA@, HOXA4, HOXA6, HOXA9, HOXB@, HOXB3, HOXC13, HSD17B4, HSPA1A, HSPA1B, HSPD1, HSPG2, HTC2, HTN3, IRF8, IFNGR1, IFRD1, IGF2R, IGFBP5, CCN1, IGSF1,
IL1R1, IL2RA, IL2RG, IL7, CXCR1, IL9, IL13, IL15RA, ILK, ING1, INHA, INHBA, INPP5D, INPPL1, EIF3E, KLHL27, IRAK2, IRF1, IRF2, IRF3, ISG20, ITGA2, ITGA2B, ITGA4, ITGA5,
ITGAM, ITGAX, ITGB3, ITGB4, ITGB8, STT3A, JAK3, ANOS1, KARS1, KCNA5, KCND3, KCNQ1, KIF2A, KLK2, KPNA2, KRT1, KRT19, L1CAM, RPSA, STMN1, LBR, LCK, LDHA, LDHB, LGALS8,
LIFR, LIMK1, LIMS1, LIPC, LLGL1, LMNB1, LNPEP, LOXL2, CYP4F3, LTBP3, BCAM, LUM, MARCKS, MXD1, MAPT, MAX, MAZ, MBL2, MBP, MDK, ME1, MEST, SCGB2A1, KITLG, MIP,
ATXN3, MAP3K9, KMT2A, AFDN, NR3C2, MME, MPO, MRE11, MSX2, MT1F, MT2A, MT-CO3, MTM1, MYCN, MYL2, MYO1A, HNRNPM, NAIP, NUCLEOLIN, NEDD8, NELL2, NEO1, NF1, NFATC1, NFATC2,
NFKB2, NFKBIA, NGF, NGFR, NID1, NME4, NOP2, NOTCH3, PNP, NPHS1, NPM1, NPTX1, NRCAM, NRDC, NTF4, NTRK2, ROR1, NR4A2, OAS3, OAZ2, OLR1, TNFRSF11B, OSM, OXA1L, P4HB,
PA2G4, FURIN, PRDX1, SERPINB2, PAM, PAX2, PBX3, PCBD1, PDE4B, PDGFRA, PDGFRB, PDK1, ENPP3, SERPINF1, PEG3, PER1, PFKFB3, CDK14, PGF, PGGT1B, SLC25A3, PIGR, PIK3C3, PIM1, PIK3R2,
PIN1, PITX1, PKHD1, PKP2, PLA2G1B, PLAT, PLOD1, PLS3, PODXL, POU2F1, PPA1, MED1, PPBP, PPID, PPL, PPOX, PPP1R8, PREP, SRGN, PKN2, PRKG1, MAPK6, MAPK9, PRM1, PRODH,
PRSS1, PSD, PSMB6, PSMB8, PYY, PTGDS, PTGIS, PTH, PTK7, PTN, PTPN2, PTPN3, PTPN6, PTPN13, PTPRG, PTPRM, PVR, RAC2, RAC3, MOK, RAG1, RANBP2, RARRES1, RASGRF2, RB1,
RBBP4, RBBP8, RBP4, RDX, REN, RENBP, REV3L, RFC2, RNASE3, RNASEL, ABCE1, ROBO1, RPE, RPL3, RPL15, RPL30, RPL28, RPLP1, RPS6, RPS18, RPS20, RPS24, RPS27A, RRM1, RRM2,
RXRG, RYR3, S100A6, S100A8, SAA2, SALL1, MAPK12, SATB1, SERPINB3, CCL4, CCL18, CCL21, CXCL6, SDC4, SDCBP, SEA, SELL, SEMA3F, SFRP4, SRSF6, TRA2B, SHC1, FBXW4, SHMT1, SHMT2,
SIAH1, PMEL, SIM2, SKP2, SLC1A5, SLC2A2, SLC2A4, SLC2A5, SLC3A2, SLC4A2, SLC7A1, SLC12A3, SLC22A5, SMARCB1, SMPD1, SNCG, FSCN1, SNX1, SOAT1, SOD1, SOX12, SP4, SPTAN1, SPTBN1, SREBF1,
SRF, SRPK1, SRPK2, SSBP1, ITPRID2, SSTR1, SSTR2, SSX2, ST13, ST14, STAT4, STAT5B, NEK4, STK3, SULT2A1, SUV39H1, TADA2A, TAP1, TAPBP, TBX5, TRBV20OR9-2, TEK, TFF1, TFF2, TGFB3,
TGFBI, TGFBR3, TGM2, THBS2, TIA1, TIMP2, TKT, TLR5, CLEC3B, TNFAIP3, TPBG, TPM2, TPM4, TRAF1, TRAF2, TRAF6, HSP90B2P, TRP-AGG2-5, TRPC5, TRPS1, TSC2, TYRP1, UBA52, UBE2V1, SUMO1,
UCHL1, UCN, UFD1, UGT2B17, NR1H2, UQCRFS1, USF1, VCAM1, VCL, VDAC1, VDAC2, VDAC3, VHL, WAS, LAT2, WEE1, WNT3, WNT6, WNT11, XBP1, XDH, XIST, XPA, XPC, XPO1,
XRCC2, XRCC3, ZFP36, CNBP, ZNF91, ZNF148, ZNF217, PRDM2, IL1R2, MALL, FZD5, REEP5, DEK, PLA2G7, ST7, ARHGEF5, TUSC3, NCOA4, CSRP3, MFAP5, XRS, GAN, SLC14A2, TAM, GATD3,
DVL1P1, KDM5C, NAA10, TKTL1, EPX, H4C9, TRRAP, AXIN1, BRAP, FZD1, H4C1, H4C4, H4C6, H4C12, H4C11, H4C3, H4C8, H4C2, H4C5, H4C13, H4C14, MAD1L1, PIP5K1A, PLA2G10, RASAL1,
CUL4B, CUL2, CUL1, IRS4, CDC42BPA, GEMIN2, RANBP3, MMP23B, MMP23A, DGKZ, DGKE, MKNK1, PDLIM4, CASK, RUVBL1, USO1, PSMG1, UNC5C, AKR1C3, TNKS, EIF3B, EIF3C, HYAL2, TNFRSF25, MBTPS1,
TNFSF14, RAB11A, FADD, TNFRSF11A, GALR2, CES2, IQGAP1, SOCS2, AKAP4, PER3, PER2, SYNJ2, VNN1, SGPL1, MTMR3, PRP4K, TIMELESS, BCL10, F2RL3, SEMA5A, SPAG9, PRC1, DNAJA3, USP14, USP6,
RGN, LATS1, CCNE2, ARHGEF1, CBFA2T2, NEMF, SCAF11, MYOM2, DEDD, AURKB, FCMR, PTTG1, AIMP1, PDLIM7, PIWIL1, GPR55, SRSF11, NHERF2, NHERF1, PLAA, RECQL5, TMPRSS11D, CYP7B1, HAND1, MYLKP1,
GSTO1, HAND2, PCYT1B, ATG5, EI24, TP53I3, CXCL14, MACROH2A1, CCL4L2, AKAP12, NFE2L3, RNF14, CLCA2, ISG15, PHF14, KDM4A, DCAF1, SART3, SLK, KMT2B, JADE3, PCLAF, RAPGEF5, ARHGAP11A, ARHGEF17,
RHOBTB1, NUAK1, SLC23A2, TNFSF15, MED12, NR1H4, CASP8AP2, PDCD6, BCL2L11, INSL5, ABCB6, PTPRU, EDIL3, PPIF, ARPC2, RAD50, FEM1B, TRAP1, NAMPT, TOB1, G3BP1, CHST4, TENM1, NME6, FLOT1,
CTDSPL, KLRG1, IRX5, RGS19, APC2, KATNB1, B3GALT5, TLR6, TFG, CITED2, IRF9, TUBB3, NDC80, SPON2, PRMT5, TMEM147, MAD2L2, EIF3M, DDX17, UBD, AGR2, OLFM4, CXCL13, AKAP3, TXNRD2,
SLCO1B1, TXNIP, IGF2BP1, GNB5, EBP, OGA, SEPTIN9, ENTR1, PPP1R13L, RUVBL2, HCP5, USP19, PROKR1, PPARGC1A, CPSF4, BRD8, EHMT2, PRDX3, STARD3, CBX1, COPS6, KCNQ1OT1, KIF2C, SOX30, UBE2C,
WDR5, CIT, EMILIN1, PTPRT, CDC37, POPDC1, CORO1A, ZNF277, AKAP10, DUSP10, HPS5, PADI2, PNKP, PARK7, CBX3, U2AF2, MGLL, VASH1, LMTK2, NTNG1, MON1B, MORC2, CARD8, ATF6, RPIA,
CEP131, KDM4B, PHLPP2, TNIK, SMG1, IFT38, CAMTA2, LPIN1, ATG4B, RRS1, OTUD3, EXOC7, ADGRL2, VPS39, SYNE1, PSD3, PPP1R13B, TNS2, MED13L, ADNP, NCAPH, COTL1, SLC44A1, ANGPTL2, HEY1,
CBX5, CBX7, HEY2, SUZ12, SRRM2, ACAP2, RBFOX2, LPAR3, CCNDBP1, FAM215A, ORC6, PATZ1, SNHG1, SGK3, CADM1, PRPF6, CIZ1, BRI3, SPDEF, BAMBI, TNFAIP8, BACE2, ASF1A, ARMC8, PART1,
WHRN, RCHY1, SAMHD1, SNED1, TENM4, CHD5, SETBP1, KLK13, LRIT1, PRPF31, NOC2L, PTPN22, FBXL5, PLA2G2D, FGF20, MYCBP, SLC17A5, CNNM4, MYOF, AGO1, MYEOV, OR7C1, HAVCR1, HBP1, CYFIP2,
FOXD3, VPS41, DKK3, PALD1, GLS2, IL37, SPINK4, RBMS3, BHLHE22, TMEM97, DLL1, REM1, GIT1, NOB1, CNIH4, TMEM208, BLNK, CARD10, GRHL1, SENP1, RBM15B, SAC3D1, EEF2K, HOOK2, RMC1,
NME7, ERVW-1, NT5C, RRM2B, DUOX2, MBL3P, TAS2R16, TAS2R14, F11R, ASCC1, GMNN, PLEKHA8P1, GAL, ABHD5, RMDN1, ANGPTL4, ING4, IGF2-AS, PHF20, TMEM69, MARCHF2, SLC25A37, PLAC8, DACT1, FZR1,
UBR5, UCHL5, AMOTL2, PRKAG2, SNX9, PRRX2, EVL, CHMP5, DTL, GDE1, MED15, PIAS4, LSR, KLF13, SUFU, NLK, PADI3, CYB5R1, CMPK1, MSRB1, LUC7L3, RSF1, ADA2, LRP1B, CDHR5,
FAM3B, DLL4, UGT1A7, UGT1A6, UGT1A9, INO80, TMED9, PPP1R12C, TRPM7, CDHR2, SNRK, ALKBH5, SLC66A1, CASZ1, PINX1, MTARC2, USP47, SLFN12, ANO1, ARHGAP17, PIWIL2, SDAD1, MSTO1, CEP55, RMDN3,
PBRM1, DPPA4, MOB1A, QRSL1, ZNF654, CHDH, MEG3, ZNF331, TRPV6, BATF3, RBM38, OTUB1, ASAP3, CHD7, SYBU, PRPF40A, LIMS2, NSUN5, IARS2, CCDC88A, CNDP2, CCAR1, CSGALNACT1, ST6GALNAC1, TRERF1,
KDM3A, USE1, PCDHA@, LRRC8A, PRMT8, DIABLO, NPDC1, SLC2A4RG, GPR137, SPHK2, KCMF1, TCIM, PNO1, C1GALT1, PAK6, BMAL2, SMYD2, NIT2, POGLUT1, AKR1B10, PDXP, PNPLA2, CYSLTR2, CD248, PAK5,
SALL4, ADAMTSL3, THAP11, DANCR, AICDA, BIRC6, PPM1H, SLC12A5, AHRR, HECW2, MRTFA, STIM2, KLHL1, FANCM, ANKRD36B, ZNF410, CXCL16, SRPRB, RPRD1B, JAM2, SCAF1, IL22RA1, TRPV4, BRCA3, ALX4,
CHTF18, PRSS22, SMOC2, VSIR, NOD2, STRA6, RHBDF1, SOX17, MMP25, ZMAT3, ATG3, CSRNP1, SMURF2, GINS3, YTHDC2, USP46, NIBAN2, BCL11B, MRPL41, MRPL36, GATM, PRR14, DDA1, METTL16, FTO,
DSCC1, DERL1, PPDPF, NOX5, NKAP, SLC52A2, MUL1, TCTN1, ADIPOR2, CERS4, TIPE2, STEAP4, GALNT12, TXNDC15, SHCBP1, PEAK1, CBLL1, PYROXD1, CCNP, ATAT1, NAA25, TUBA4B, DBF4B, CDK5RAP3, ZKSCAN3,
CXXC4, SLC19A3, TSGA10, ITIH5, LIMD2, DDHD1, ZFP91, LNPK, PRRT1, CLPTM1L, HM13, TRIM11, PDRG1, UNC93B1, MAP1LC3B, CCNL2, ADAMTS12, MED25, NUF2, CRISPLD2, YPEL3, RIOK1, MIXL1, HDAC10, IMMP2L,
ARB2A, TKTL2, RNASEH2C, ASCC2, ANTXR1, TCHP, CHCHD5, MIEN1, PROK1, SYVN1, MAP3K21, ACRBP, MAK16, KISS1R, KDM2B, PLEKHA8, AFAP1-AS1, C19orf48P, PHF5A, RIOX2, RSPO3, MASTL, RITA1, MAEL, TNS4,
LGALS12, DIXDC1, NAV2, TRIM15, AOC4P, STARD13, CERS5, NLRP12, CRB3, MILIP, REEP6, HNRNPLL, B3GNT7, MUC16, LIMS3, TP53RK, PHF21B, B3GALT5-AS1, KCTD12, RBP7, IL22RA2, PRAP1, MMP21, CYP2R1, LRRK2,
TMEM132D, H4C16, SPPL3, PLD4, NOXO1, CYB5D2, AFMID, NLRP5, TMIGD2, TIPE1, CIMIP1, PROKR2, CMPK2, PPARGC1B, KLF14, VPS37A, CKS1BP7, DEFB104A, GATA5, CTCFL, MACROD2, TMEM37, TRPM6, ISM1, MUC15,
PIWIL4, LAYN, PWAR1, TEKT5, IL34, QTGAL, EME1, APCDD1, LYPD4, PDIK1L, ZDHHC8BP, PLB1, LRATD1, RMDN2, CCDC80, TDH, CBLL2, HSFY2, USP54, FBXO39, SASS6, SGMS2, DACT2, DHX36, ADAMTS15,
ADAMTS18, IMMP1L, MLKL, ZBTB7C, LINC00504, RTKN2, VWCE, CCDC83, JMJD1C, TDRD6, JAZF1, FOXK1, VSTM2A, NAPEPLD, METAP1D, PCSK9, IS1, NEAT1, B4GALNT3, HNF1A-AS1, NEK8, LYPD5, NWD1, RSPO1, CCDC66,
SH3PXD2B, TMSB15B, CLEC4D, HSR, RAB43, STING1, ABCB5, RSPO2, VWA2, NME9, PWAR4, LINC01193, NHLRC2, B3GNT8, USP17L2, CA13, CEP85L, NPSR1, TBPL2, PEDS1, PEDS1-UBE2V1, SLC16A12, C10orf143, NANOGP8, CCL4L1,
C1QL3, GSEC, LINC01567, MBNL1-AS1, CASC15, HOXB-AS3, MIRLET7B, MIRLET7D, MIRLET7F2, MIRLET7I, MIR100, MIR130A, MIR132, MIR140, MIR144, MIR15B, MIR16-1, MIR181A2, MIR184, MIR186, MIR211, MIR216A, MIR219A1, MIR23A, MIR26A1,
MIR299, MIR29C, MIR301A, MIR302A, MIR30B, MIR30C1, MIR30C2, MIR30E, MIR320A, MIR92A1, PIM3, ZFAS1, MIR133B, MIR324, MIR328, MIR335, MIR340, MIR342, MIR345, MIR346, MIR367, MIR370, MIR371A, SUMO1P3, TRIM72,
MIR378A, MIR381, MIR423, DEFB104B, MIR448, MIR449A, H4C15, MIR362, MIR20B, MIR433, MIR431, MIR409, MIR412, MIR410, MIR491, MIR146B, MIR202, MIR494, MIR495, MIR498, MIR522, MIR502, MIR503, SNHG6, PHGR1,
LYPD8, NORAD, NCF1, PHLDB3, MIR487B, HNRNPA1P10, MIR449B, MIR551A, MIR552, MIR570, MIR585, MIR592, MIR597, MIR608, MIR627, MIR638, MIR642A, MIR645, MIR661, SNORD118, SSX2B, LINC00460, D2HGDH, POTEF, KRT8P3,
MIR671, MIR766, OCTN3, MIR298, MIR873, MIR374B, MIR938, MIR885, IQANK1, VPS9D1-AS1, SYCE1L, HBD, CASC11, LIMS4, MIR1288, MIR1247, MIR1299, MIR1290, MIR3120, MIR4299, LINC01672, MIR210HG, LINC00973, LINC01082, PCAT6,
THORLNC, ADAMTS9-AS2, SNHG16, LINC01605, MICA, TMX2-CTNND1, MIR4728, MIR4458, MIR4772, MIR4779, MIR4669, MIR550A3, ERVK-20, LINC00659, PSC, ERVK-18, RBM5-AS1, XIRP2-AS1, FALEC, BLACAT1, B4GALT1-AS1, MIR6883, MIR6734, GATD3B, CDR1-AS,
PERCC1, WSPAR, XIAP-AS1, CNE-2, ERVK-32, H3P47, H3P40
